endothelial cell differentiation
Homo sapiens, Harmonizome dataset GO Biological Process Annotations 2025

The process in which a mesodermal, bone marrow or neural crest cell acquires specialized features of an endothelial cell, a thin flattened cell. A layer of such cells lines the inside surfaces of body cavities, blood vessels, and lymph vessels, making up the endothelium. (Gene Ontology, GO_0045446)

Link: http://amigo.geneontology.org/amigo/term/GO:0045446
Set type: biological process
Association: gene-biological process associations from curated gene annotations
Measurement: association by literature curation

Genes (14):
ACVR2B ACVRL1 BMPR2 EDF1 FSTL1 JAG1 KDM6B KDR MESP1 PROX1 SCUBE1 SETSIP SOX18 TIE1
